Gene set: GOBP_POSITIVE_REGULATION_OF_PHOSPHOLIPASE_C_PROTEIN_KINASE_C_SIGNAL_TRANSDUCTION
Species: Mus musculus
Database: MSigDB 2026.2.Mm, GO biological process
Description: positive regulation of phospholipase C/protein kinase C signal transduction
Exact source: GO:0141214

Members (8):
- Ccl21b (C-C motif chemokine ligand 21B (leucine))
- Ccl21a (C-C motif chemokine ligand 21 (serine))
- Abl1 (Abl proto-oncogene 1, non-receptor tyrosine kinase)
- Ccr7 (C-C motif chemokine receptor 7)
- Arhgap6 (Rho GTPase activating protein 6)
- Ccl19 (C-C motif chemokine ligand 19)
- Adra1a (adrenergic receptor, alpha 1a)
- Ptger1 (prostaglandin E receptor 1 (subtype EP1))
